20448109-Table1a
Homo sapiens, Harmonizome dataset GeneSigDB Published Gene Signatures

Study: PMID:20448109
Link: http://genesigdb.org/genesigdb/signaturedetail.jsp?signatureId=20448109-Table1a
Set type: PubMedID
Association: gene-PubMedID associations by PubMedID of publication reporting gene signature
Measurement: association by data aggregation

Genes (10):
- MIR143 (microRNA 143)
- MIR145 (microRNA 145)
- MIR152 (microRNA 152)
- MIR199A1 (microRNA 199a-1)
- MIR200C (microRNA 200c)
- MIR214 (microRNA 214)
- MIR518A1 (microRNA 518a-1)
- MIR574 (microRNA 574)
- MIR7-1 (microRNA 7-1)
- MIR98 (microRNA 98)
